Organism: Homo sapiens
Source: Enrichr library Rummagene transcription factors
Set type: gene sets mined from supplementary tables of open-access papers
Resource: https://rummagene.com/

Genes (34):
- RANBP2 (RAN binding protein 2)
- RFXANK (regulatory factor X associated ankyrin containing protein)
- RFXAP (regulatory factor X associated protein)
- RGCC (regulator of cell cycle)
- RGL1 (ral guanine nucleotide dissociation stimulator like 1)
- RGL2 (ral guanine nucleotide dissociation stimulator like 2)
- RGL3 (ral guanine nucleotide dissociation stimulator like 3)
- RGMA (repulsive guidance molecule BMP co-receptor a)
- RGMB (repulsive guidance molecule BMP co-receptor b)
- RGN (regucalcin)
- RGP1 (RGP1 partner of RAB6A GEF complex)
- RGR (retinal G protein coupled receptor)
- RGS1 (regulator of G protein signaling 1)
- RGS10 (regulator of G protein signaling 10)
- RGS11 (regulator of G protein signaling 11)
- RGS12 (regulator of G protein signaling 12)
- RGS13 (regulator of G protein signaling 13)
- RGS14 (regulator of G protein signaling 14)
- RGS16 (regulator of G protein signaling 16)
- RGS17 (regulator of G protein signaling 17)
- RGS18 (regulator of G protein signaling 18)
- RGS19 (regulator of G protein signaling 19)
- RGS2 (regulator of G protein signaling 2)
- RGS20 (regulator of G protein signaling 20)
- RGS21 (regulator of G protein signaling 21)
- RGS22 (regulator of G protein signaling 22)
- RGS3 (regulator of G protein signaling 3)
- RGS4 (regulator of G protein signaling 4)
- RGS5 (regulator of G protein signaling 5)
- RGS6 (regulator of G protein signaling 6)
- RGS7 (regulator of G protein signaling 7)
- RGS7BP (regulator of G protein signaling 7 binding protein)
- RTL5 (retrotransposon Gag like 5)
- RTL9 (retrotransposon Gag like 9)

Set: PMC10247733-41408 2023 863 MOESM2 ESM.pdf-424-RFX8 RFX8
Study: PMC10247733
